# Acute respiratory infections

Organism: Homo sapiens
Source: DisGeNET, all sources
Class: Disease or Syndrome

Score below 0.1, mostly text-mined (35):
CRP CXCL8 CALCA CTAA1 DPP4 FCAR CBLIF IL4 IL5 IL6 IL10 CXCL10 INSRR LNPEP MBL2 MPO SERPINB6 RPL3 RPL15 CCL2 CCL5 THBS1 UROD HACD1 LRRFIP1
ABCB6 TRAIP CAP1 SORBS1 CYSLTR1 BRD4 ARIH1 PIK3IP1 BATF2 COPD

UMLS: C0339901
